PMC7898953 F1
Homo sapiens, Enrichr library PFOCR Pathways 2023

Study: PMC7898953
Set type: genes read from a pathway figure of a published paper
Resource: https://pfocr.wikipathways.org/

Genes (9):
- CDK1 (cyclin dependent kinase 1)
- CDK2 (cyclin dependent kinase 2)
- CDK4 (cyclin dependent kinase 4)
- LATS1 (large tumor suppressor kinase 1)
- LATS2 (large tumor suppressor kinase 2)
- LIF (LIF interleukin 6 family cytokine)
- MST1 (macrophage stimulating 1)
- NRG1 (neuregulin 1)
- SAV1 (salvador family WW domain containing protein 1)
